Organism: Homo sapiens
Source: ChEA3 tissue library, skin
Content: genes co-expressed with the factor in samples of this tissue

Co-expressed genes (300):
DDX3P2, RP11-589M4.2, RP11-973N13.5, RP11-927P21.11, TSSK2, RP11-95J11.1, RP11-60E8.4, FAM194C, CDH12P1, CDH12P3, RP11-974F13, FUNDC2P4, UBE2L4, SEPTIN14P12, TRBV7-3, RP11-803B1.2, RP11-336F14.1, IL12A, ZNF80, AC008592.3, DDX10P1, CTD-2593A12.4, RP11-237P21.1, SDHDP6, CORT,
RP11-562I5.2, AC007253.1, RP13-228J13.8, C11orf52, RP11-26J3.4, PRDX3P1, STYK1, HNRNPA3P11, CDH12P4, RP11-756P10.7, RP11-673D15.8, TAS2R43, LIPT2, RP11-1079J22.1, REC114, NT5C1B, CTD-2282P23.1, GNL3LP1, LHX9, NUTF2P8, RP11-299J3.6, RP11-50D9.4, RPL38P4, AC112497.1, MTND5P12,
OVGP1, DEFB109D, PPM1H, ZSCAN9, ELOCP18, ZNF256, SAR1AP4, RP11-59K5.1, VIT, AC008694.2, RP11-125H8.1, KCTD13, RP11-893G17.4, RP11-115N12.1, BTBD8, AC125238.3, NEDD1, KCNRG, ANAPC10, RP11-390F4.2, RPL39P34, GLI1, RP11-718B12.1, AC007969.4, CCDC85A,
PDGFC, CCDC181, NAP1L5, CTC-479C5.11, RP11-345K20.2, INTS5, UBE2V1P5, CABLES2, DCLRE1CP1, RP11-727A23.1, PKP4P1, RPSAP6, ZNF689, PALS1, TRIM55, ATP5MFP3, HMGN1P36, TNFSF4, RPS6KC1, ID2, PTGES3P2, PDE8B, KRT18P23, AC016753.1, MST1,
TENT5A, RP11-305O4.2, TAS2R10, SUSD5, DDX47, RP11-536C10.1, MAPK6P4, BTN2A1, RP11-452J6.2, PSG5, NAGA, PIGY, RP11-407P18.1, PPIL4, KTI12, MYPN, ZNF511, HCN3, AKR7A3, SIM1, RPL31P28, LSMEM1, SUMO2P10, ZNF575, ZNF671,
AC087163.2, DCTD, RP11-184B22.2, ERLEC1, NSFP1, ZNF775, RP11-366M4.15, TPTE2P5, TAF9B, RP11-1017G21.3, ASPDH, TAS2R31, BATF3, FABP5P10, CPPED1, AREL1, RP11-626A5.2, RP11-386I14.3, ABHD12, ZNF226, AC009950.1, OTULINL, PDCL3, CH17-13I23.3, GFM2,
GSTA3, SMIM3, TSSK3, NGF, NPM1P28, RP11-406H23.5, AC005480.1, UBOX5, ELOCP2, SNRPEP5, GPR75-ASB3, POLR2C, HIGD1AP1, PRDX3P2, OLFM1, CCDC28A-AS1, TTC23, TLR5, TRIM39, ZNF680, COPS2, RP11-312J18.3, ZNF71, DCAF4, CNNM3,
RHPN2, PI4KB, KHDRBS3, NOC2L, ZNF521, GGACT, DYNLL1P3, RP11-166B14.1, TSPYL2, PYGO2, CEP126, POMP, FKBP1B, TBX5, KCTD21, KRT18P8, AC073072.1, IFNA1, ZNF605, BIRC2, C1orf53, VPS9D1, RP11-386G11.11, SLC25A22, HSPE1P5,
MED31, NIF3L1, CGRRF1, DKK1, LSMEM2, SHLD3, TRAPPC14, KLHL8, GORASP2, MBLAC1, GNL3L, TYW3, ELL2, RP11-216N21.1, RP11-228M15.1, RP13-104F24.1, ZNF622, TRMT1, RP1-206D15.5, GMEB2, BPI, TIMM10B, NCKIPSD, TOMM40L, EEF1A1P41,
VPS72, RPL17P50, MRPL37, AC073072.6, SPATS2L, DLX2, NOP56P1, PDXP, TMEM243, AC108448.2, CCDC22, DGUOK, GFER, AKR7A2, ZNF517, RP11-270C12.3, RP11-615J4.4, TSEN54, MAML1, ZNF526, RP11-39H3.1, RP1-223H12.5, COPB2, PPRC1, RP11-809N8.5,
UTP3, ACOT8, ARMC5, C1QTNF9, RP11-1042B17.1, AC104843.3, ACTC1, C1orf35, YIPF5, TARBP2, RP11-729L2.2, TNFSF9, CTD-2207O23.3, IFNA13, HDHD5, DHPS, HSBP1L1, RP3-405J10.2, MEGF11, NUBP2, SIGMAR1, TMEM161A, MED7, RBBP4P3, LRRIQ3,
SIPA1L1, SOD1, GORASP1, RP11-16L9.1, CSDC2, IMMP1L, DFFBP1, GTF3C6, RP5-1056L3.3, FAHD2A, GGA3, TRAP1, PSTK, SETP4, CDT1, RPL18P11, NAALADL1, LLNLF-173C4.2, ASS1P12, VAMP3, BSDC1, CISD3, OAZ2, ADISSP, MAGEE1

Transcription factor: ATOH7 (atonal bHLH transcription factor 7)
